WRKY11 (AT4G31550)
Arabidopsis thaliana, AGRIS AtRegNet

Confirmed direct targets, activated (1):
- CESA4 (cellulose synthase A4)
